Organism: Homo sapiens
Source: Enrichr library DepMap CRISPR GeneDependency CellLines 2023
Set type: genes whose CRISPR knockout reduces the fitness of a cancer cell line
Resource: https://depmap.org/

Genes (556):
AARS2, ABCD1, ADORA2A, ADRM1, ALDOC, AMOTL2, ANKMY2, ANKRD49, AP3B1, AP3S1, AQP12B, AQP7, ARF1, ARHGEF5, ARID1A, ARMC6, ARPC5, ARPP19, ARTN, ASH1L, ASPSCR1, ATG3, ATG9A, ATMIN, ATP1B3,
ATP5MC1, ATP5ME, ATP5MG, ATP5MGL, ATP5PF, ATP5PO, ATXN10, AURKAIP1, B3GNT4, BAG2, BARD1, BCAP31, BET1, BIRC6, BMPR1A, BRAP, BRCA2, BRD2, BRIP1, BTAF1, C17orf58, C1QBP, CAMLG, CAND1, CARM1,
CASC3, CBX1, CCDC22, CCNE2, CCP110, CDK5, CDK6, CDS2, CENPF, CENPP, CEP120, CEP131, CEP135, CEP152, CEP295, CEP43, CEP85, CEP97, CFAP410, CFDP1, CHKA, CHLSN, CHTF8, CIT, CLCC1,
CNOT2, CNOT7, COA5, COA7, COG4, COIL, COMMD6, COX10, COX11, COX4I1, COX5B, COX6B1, COXFA4, CSH2, CSMD3, CTAGE9, CTDNEP1, CUL2, CXXC1, CYB5R4, CYC1, CYFIP1, CYS1, DCAF15, DDA1,
DDN, DDX28, DHX30, DHX40, DHX57, DICER1, DIP2B, DLD, DLST, DMAC1, DNAJB6, DNAJC19, DND1, DPH1, DPH2, DRAP1, DROSHA, DSCC1, DSTN, DUXA, E2F3, EARS2, EEF1E1, EGLN1, EIF3L,
EIF5B, ELF2, EMC1, EMC2, EMC4, EMC6, ERCC4, EXO1, FAAP100, FAAP20, FAM204A, FAM53B, FANCA, FANCD2, FANCF, FANCL, FAR2, FARS2, FASN, FASTKD4, FBLIM1, FBXO11, FH, FIS1, FLOT1,
FRG2C, GADD45GIP1, GATB, GATC, GDPD3, GFM1, GLI4, GLRX3, GMNN, GNAQ, GNB2, GOLGA6L6, GOLGA8M, GOLGA8R, GPBP1L1, GPR137, GTF3C6, H1-4, H2AC25, H2AC7, H2AC8, H2BC18, H2BC26, H3-3B, H4C1,
HAPSTR1, HARS2, HCCS, HCFC1R1, HEATR3, HELZ, HMGN1, HNRNPA1, HNRNPR, HNRNPUL2, HSD17B10, HSD17B12, HSF1, HYLS1, IGF2BP2, INPP5A, IPPK, IQGAP1, ISCA1, JAZF1, JPH4, KAT2A, KATNB1, KCNH1, KDM5C,
KEAP1, KIAA1143, KIAA2013, KIF14, KIF18B, KIF2C, KIRREL1, KLF16, KLHL11, KMT2B, KNTC1, KRABD5, KRAS, KRTAP10-9, KRTAP4-3, KRTAP4-8, KRTCAP2, LAGE3, LARS2, LATS2, LCE3A, LCMT1, LEMD3, LENG8, LGALS9B,
LIAS, LIMD2, LIPT1, LLPH, LMTK1, LRRC37A3, LSM12, LYPD6B, MAPKAP1, MAPRE1, MARCHF5, MBTD1, MCMBP, MCRIP2, MDM2, MDM4, MED13, MED15, MED16, MED19, MED23, MED24, MED25, MED7, MEF2D,
MIPEP, MITF, MLX, MMGT1, MON2, MORF4L1, MPHOSPH6, MRM2, MRPL12, MRPL15, MRPL16, MRPL18, MRPL19, MRPL23, MRPL24, MRPL3, MRPL47, MRPL48, MRPL50, MRPL54, MRPS15, MRPS18B, MRPS18C, MRPS25, MRPS27,
MRPS31, MRPS35, MRPS6, MRPS7, MRPS9, MT2A, MTRF1L, MUC20, MYO1H, MYO9B, NAA30, NAA35, NAA38, NACA2, NAF1, NAMPT, NAPRT, NCOA4, NCOR1, NDUFA1, NDUFA10, NDUFA13, NDUFA5, NDUFA6, NDUFA8,
NDUFA9, NDUFAF3, NDUFAF4, NDUFB11, NDUFB4, NDUFB5, NDUFB6, NDUFB8, NDUFC1, NDUFS1, NDUFS2, NDUFS3, NDUFV2, NDUFV3, NF2, NFE2L1, NGLY1, NIPBL, NISCH, NMNAT1, NOL3, NRAS, NRDC, NSMCE2, NTAN1,
NUDT17, NUTM2A, NXT1, OLFML3, OR1D5, OR1E2, OR2L5, OR2M7, OR4C46, OR4K1, OR51I2, ORC3, OTUB1, PAGR1, PALS1, PARS2, PAX3, PAXIP1, PBX2, PCNT, PDCD10, PDCD5, PDCD6, PDCD6IP, PDCL,
PDE12, PET117, PGM3, PHF12, PIGH, PLAA, PLEC, PLEKHN1, PNISR, POC1A, POGZ, POLE3, POLG, POLG2, POM121, PPM1D, PPM1G, PPP2R2A, PPP6C, PPP6R3, PRADC1, PRDM10, PRKCE, PRMT7, PRORP,
PRRC2A, PRRC2C, PSENEN, PSTK, PTGES3, PTMS, PTP4A2, PTTG1, PUM2, QRICH1, QRSL1, RAD51B, RAF1, RANBP1, RARS2, RASGRP3, RBM12, RBM33, RER1, REV3L, RFK, RGPD4, RHPN1, RIC8A, RICTOR,
RILPL2, RMND1, RND1, RNF168, RPIA, RPP25L, RPS6KB1, RPUSD4, RSAD1, RSPH9, RSRC2, RTN4IP1, RTTN, S100A11, SAP130, SCYL1, SDHB, SEPTIN10, SET, SETD1B, SETD2, SGCE, SGPP1, SHOC2, SIGLEC11,
SINHCAF, SLC16A5, SLC25A10, SLC25A24, SLC25A38, SLC25A5, SLC26A11, SLC30A9, SLC38A2, SLC39A10, SLC4A7, SLC6A8, SLX4, SMARCA4, SNRPA, SOWAHC, SOX10, SOX4, SOX9, SPTLC2, SPTSSA, SREK1, SRRM2, SSBP1, STAG2,
STT3B, TADA2A, TAF13, TAF1D, TAF5L, TAOK2, TBC1D20, TBL1XR1, TBX6, TEDC2, TEPSIN, TFAP2A, TFAP4, TGIF1, THAP12, THAP5, TIMMDC1, TIPRL, TMCO6, TMEM165, TMEM242, TMEM276, TMEM69, TMEM70, TMEM80,
TMEM97, TMSB10, TMX1, TMX2, TNNT2, TNPO1, TOR2A, TOX4, TRAF2, TRIB1, TRIM61, TRIP12, TRMT10C, TSFM, TSLIG3B, TSPYL5, TUBD1, TUBE1, TWF1, TWNK, TXNRD1, TYRO3, UBA5, UBA6, UBAP2L,
UBB, UBE2Q1, UBE4B, UBFD1, UBR5, UCN, UFC1, UFL1, UFM1, UMPS, UNC50, UQCC1, UQCC2, UQCC3, UQCR10, UQCRB, UQCRQ, USP15, USP34, UXS1, VKORC1L1, VPS29, VPS4A, VPS4B, VTI1B,
WAC, WAPL, WARS2, WDR26, WDR48, WDR83OS, WHAMM, WSB2, XPO4, XRCC4, XTBD1, YEATS2, ZBTB12, ZBTB9, ZEB2, ZFAND5, ZFR, ZFX, ZMYND8, ZNF143, ZNF236, ZNF273, ZNF285, ZNF511, ZNF593,
ZNF674, ZNF687, ZNF730, ZNHIT1, ZW10, ZZZ3

Set: WM3772F
